Relations of Homo sapiens RNF32 in curated interaction databases, through Pathway Commons

RNF32 interacts with A2M (IntAct/BioGRID) [PMID 21163940]; APOE (IntAct/BioGRID) [PMID 21163940]; APP (IntAct/BioGRID) [PMID 21163940, 21244100, 21832049]; BCAR1 (BioGRID) [PMID 33001583]; BLMH (IntAct/BioGRID) [PMID 21163940]; CDC37 (IntAct/BioGRID) [PMID 21163940]; CDK5 (IntAct/BioGRID) [PMID 21163940]; CEP55 (BioGRID) [PMID 21163940]; CYP2C8 (BioGRID) [PMID 21163940]; CYP2C9 (IntAct/BioGRID) [PMID 21163940]; ECSIT (IntAct/BioGRID) [PMID 21163940]; ELAVL3 (IntAct/BioGRID) [PMID 21163940]; EXOC6 (BioGRID) [PMID 21163940]; EXOSC1 (IntAct/BioGRID) [PMID 21163940]; FARSA (BioGRID) [PMID 21163940]; FBXL12 (IntAct/BioGRID) [PMID 21163940]; FBXW4 (IntAct/BioGRID) [PMID 21163940]; FIBP (IntAct/HPRD) [PMID 16169070]; GCDH (IntAct/BioGRID) [PMID 21163940]; H1-4 (IntAct/BioGRID) [PMID 30021884]; HNRNPDL (IntAct/BioGRID) [PMID 30021884]; HOXC4 (IntAct/BioGRID) [PMID 21988832]; IFIT3 (BioGRID) [PMID 21163940]; IFIT5 (IntAct/BioGRID) [PMID 21163940]; IGLC2 (BioGRID) [PMID 33961781].
RNF32 interacts with LONP1 (IntAct/BioGRID) [PMID 21163940]; LOXL4 (BioGRID) [PMID 21163940]; LZTS2 (IntAct/BioGRID) [PMID 21163940]; MAST1 (BioGRID) [PMID 21163940]; MKRN3 (IntAct/BioGRID) [PMID 22493164]; MNAT1 (IntAct/BioGRID) [PMID 22493164]; NOS3 (IntAct/BioGRID) [PMID 21163940]; OGA (IntAct/BioGRID) [PMID 21163940]; PAXIP1 (BioGRID) [PMID 21163940]; PRAM1 (IntAct/BioGRID) [PMID 21163940]; PRDX2 (IntAct/BioGRID) [PMID 21163940]; PSEN1 (BioGRID) [PMID 21163940]; PSEN2 (IntAct/BioGRID) [PMID 21163940]; RAB3A (BioGRID) [PMID 21163940]; RAB3D (BioGRID) [PMID 21163940]; RAD23A (IntAct/BioGRID) [PMID 21163940]; RPP30 (BioGRID) [PMID 21163940]; STAMBPL1 (IntAct/BioGRID) [PMID 21163940]; TRIM23 (IntAct/BioGRID) [PMID 22493164]; TRIM74 (IntAct/BioGRID) [PMID 22493164]; UBE2K (IntAct/BioGRID) [PMID 19549727, 32814053].